Organism: Homo sapiens
Source: Harmonizome dataset COMPARTMENTS Curated Protein Localization Evidence Scores
Set type: cellular component
Association: protein-cellular component associations by integrating evidence from manual literature curation
Measurement: association by literature curation

Genes (18):
MYH7, MYOM1, MYBPC3, MYH7B, MYH4, MYH6, MYH1, MYH3, MYH2, MYH15, MYH13, MYH11, MYBPC1, MYBPC2, MYOM2, MYBPH, MYH8, TRIM32

Gene list: myosin filament
A protein complex containing myosin heavy chains, plus associated light chains and other proteins, in which the myosin heavy chains are arranged into a filament. (Gene Ontology, GO_0032982)
